Polysyndactyly
Homo sapiens, Harmonizome dataset DisGeNET Gene-Disease Associations

Polysyndactyly or PPD4 is a form of preaxial polydactyly of fingers (see this term), a limb malformation syndrome, characterized by the presence of a thumb showing the mildest degree of duplication, being broad, bifid or with radially deviated distal phalanx. Syndactyly of various degrees of third-and-fourth fingers is occasionally present. (Orphanet Rare Disease Ontology, Orphanet_93338)

Link: https://www.disgenet.org/browser/0/1/0/C0265553
Set type: disease
Association: gene-disease associations curated from genetic association studies
Measurement: genetic association by data aggregation from genome-wide association and other genetic association studies

Genes (11):
BMP4, CELSR2, CIBAR1, FZD4, GLI3, HOXD13, JAG2, LRP4, NEDD4L, SMOC1, WDPCP
